Organism: Mus musculus
Source: miEAA, miRBase Seed family mature

microRNAs (1):
mmu-miR-8092

microRNA set: CCAUCUG
